Cancer cell, Epidermis, Prostate Cancer
Homo sapiens, CellMarker 2.0

Cell Ontology: CL:0001064
Papers: Epigenetic loss of heterogeneity from low to high grade localized prostate tumours. Nature communications 2021 (PMID 34911933)
Tissue: Epidermis
Condition: Prostate Cancer

Marker genes (5):
- EPCAM (epithelial cell adhesion molecule): experiment (PMID 34911933)
- AMACR (alpha-methylacyl-CoA racemase): experiment (PMID 34911933)
- PTEN (phosphatase and tensin homolog): experiment (PMID 34911933)
- MYC (MYC proto-oncogene, bHLH transcription factor): experiment (PMID 34911933)
- CDH1 (cadherin 1): experiment (PMID 34911933)
